Organism: Homo sapiens
Source: Human Phenotype Ontology gene annotations

Genes with this phenotype in their diseases (4):
- ASPA (aspartoacylase): Canavan disease (OMIM:271900, 10/10); Severe Canavan disease (ORPHA:314911, very frequent)
- FARS2 (phenylalanyl-tRNA synthetase 2, mitochondrial): combined oxidative phosphorylation defect type 14 (OMIM:614946, 1/1)
- FOCAD (focadhesin): liver disease, severe congenital (OMIM:619991, 1/14)
- SLC35A2 (solute carrier family 35 member A2): SLC35A2-CDG (ORPHA:356961, frequent)

Phenotype: Elevated brain N-acetyl aspartate level by MRS
An increase in the level of N-acetyl aspartate in the brain identified by magnetic resonance spectroscopy (MRS).
Identifier: HP:0025053
Synonyms: Elevated brain N-acetyl aspartate level by magnetic resonance spectroscopy
Parent terms: is a Abnormal brain N-acetyl aspartate level by MRS
